Gene list: Cortisone reductase deficiency
Species: Homo sapiens
Database: Enrichr library Rare Diseases AutoRIF Gene Lists
Set type: genes associated with a disease
Resource: https://amp.pharm.mssm.edu/geneshot/

Genes (16):
KIF1B, TXNRD2, H6PD, SCNN1B, HSD17B2, G6PD, POMC, SCNN1G, STAR, HSD11B2, CYP17A1, MCM4, HSD11B1, PDE11A, KCNJ5, CYP11A1
